CDC14A
Homo sapiens, miEAA, miRTarBase mature

microRNAs (7):
- hsa-miR-503-5p
- hsa-miR-301a-3p
- hsa-miR-192-5p
- hsa-miR-215-5p
- hsa-miR-628-3p
- hsa-miR-630
- hsa-miR-424-5p
